Set: negative regulation of leukocyte migration
Species: Homo sapiens
Database: Harmonizome dataset GO Biological Process Annotations 2015
Description: Any process that stops, prevents, or reduces the frequency, rate, or extent of leukocyte migration. (Gene Ontology, GO_0002686)
Link: http://amigo.geneontology.org/amigo/term/GO:0002686
Set type: biological process

Genes (24):
RABGEF1, CXCL12, CCL28, IL33, GCSAM, CCL2, PTGER4, HOXA7, ADORA1, BMP5, APOD, CCL21, PADI2, CCL25, WASL, CD300A, GREM1, ADA, HMOX1, PLCB1, C5AR2, C5, MMP28, SLIT2
